dilatator operculi
Danio rerio, ZFIN single-gene phenotypes, by affected structure or process

Mandibular muscle that inserts along the dorsolateral faces of the opercles.  Responsible for opercular abduction.

Identifier: ZFA:0000498
Synonyms: dilatator opercula
Parent terms: is a anatomical entity; is a mandibular muscle
Aspect: zebrafish anatomy

Genes whose perturbation gives this phenotype (7):
- artnb (artemin b): (has fewer parts of type skeletal muscle cell) WT + MO1-artnb ZDB-PUB-110517-3
- chn: (undifferentiated) chn<b146> (AB) ZDB-PUB-961014-987
- ext2 (exostosin glycosyltransferase 2): (shortened) ext2<to273b/to273b> ZDB-PUB-140513-351; (increased width) ext2<to273b/to273b> ZDB-PUB-140513-351
- gdf3 (growth differentiation factor 3): (absent) gdf3<fb20a/fb20a> ZDB-PUB-180802-10
- gfra3 (GDNF family receptor alpha 3): (has fewer parts of type skeletal muscle cell) gfra3<hh024/hh024> ZDB-PUB-110517-3; (myoblast decreased amount) gfra3<hh024/hh024> ZDB-PUB-110517-3
- ret (ret proto-oncogene receptor tyrosine kinase): (has fewer parts of type skeletal muscle cell) ret<hu2846/hu2846> ZDB-PUB-110517-3
- tbx1 (T-box transcription factor 1): (aplastic) tbx1<tu285/tu285> ZDB-PUB-001017-2; (aplastic) tbx1<tm208/tm208> ZDB-PUB-001017-2; (absent) tbx1<tu285/tu285> ZDB-PUB-180802-10
